Organism: Homo sapiens
Source: Harmonizome dataset DisGeNET Gene-Disease Associations
Set type: disease
Association: gene-disease associations curated from genetic association studies
Measurement: genetic association by data aggregation from genome-wide association and other genetic association studies

Genes (37):
- ATF3 (activating transcription factor 3)
- BAX (BCL2 associated X, apoptosis regulator)
- BCL2 (BCL2 apoptosis regulator)
- BLOC1S2 (biogenesis of lysosomal organelles complex 1 subunit 2)
- CASP3 (caspase 3)
- CD44 (CD44 molecule (IN blood group))
- COX8A (cytochrome c oxidase subunit 8A)
- CSTA (cystatin A)
- ENG (endoglin)
- ESR1 (estrogen receptor 1)
- ESR2 (estrogen receptor 2)
- F13A1 (coagulation factor XIII A chain)
- F13B (coagulation factor XIII B chain)
- FAS (Fas cell surface death receptor)
- FASLG (Fas ligand)
- FOXC2 (forkhead box C2)
- GADD45B (growth arrest and DNA damage inducible beta)
- GLRX3 (glutaredoxin 3)
- HFE (homeostatic iron regulator)
- HIF1A (hypoxia inducible factor 1 subunit alpha)
- LGR4 (leucine rich repeat containing G protein-coupled receptor 4)
- MCC (MCC regulator of Wnt signaling pathway)
- MMP12 (matrix metallopeptidase 12)
- MMP13 (matrix metallopeptidase 13)
- MPO (myeloperoxidase)
- MYC (MYC proto-oncogene, bHLH transcription factor)
- NRP1 (neuropilin 1)
- PGF (placental growth factor)
- S100A8 (S100 calcium binding protein A8)
- SDC4 (syndecan 4)
- SLC40A1 (solute carrier family 40 member 1)
- SMAD7 (SMAD family member 7)
- TGFB1 (transforming growth factor beta 1)
- TGFBR2 (transforming growth factor beta receptor 2)
- TP53 (tumor protein p53)
- VEGFA (vascular endothelial growth factor A)
- ZFP36L1 (ZFP36 like 1 zinc finger CCCH-type)

Set: Varicose Ulcer
Link: https://www.disgenet.org/browser/0/1/0/C0042344
